Organism: Homo sapiens
Source: Human Phenotype Ontology gene annotations

Genes with this phenotype in their diseases (28):
- IL11RA (interleukin 11 receptor subunit alpha): craniosynostosis and dental anomalies (OMIM:614188, 6/6)
- ERF (ETS2 repressor factor): craniosynostosis 4 (OMIM:600775, 7/8)
- SPECC1L (sperm antigen with calponin homology and coiled-coil domains 1 like): Teebi hypertelorism syndrome 1 (OMIM:145420, 1/2)
- IFT122 (intraflagellar transport 122): cranioectodermal dysplasia 1 (OMIM:218330)
- IFT140 (intraflagellar transport 140): Cranioectodermal dysplasia 5 (OMIM:621180, 1/1)
- AHDC1 (AT-hook DNA binding motif containing 1): AHDC1-related intellectual disability - obstructive sleep apnea - mild dysmorphism syndrome (OMIM:615829, 1/9)
- IFT43 (intraflagellar transport 43): cranioectodermal dysplasia 3 (OMIM:614099, 1/2)
- EIF4A2 (eukaryotic translation initiation factor 4A2): neurodevelopmental disorder with hypotonia and speech delay, with or without seizures (OMIM:620455, 1/1)
- DPH1 (diphthamide biosynthesis 1): developmental delay with short stature, dysmorphic facial features, and sparse hair 1 (OMIM:616901, 1/8); Craniofacial dysplasia-short stature-ectodermal anomalies-intellectual disability syndrome (ORPHA:459061, occasional)
- DNMT3A (DNA methyltransferase 3 alpha): Tatton-Brown-Rahman overgrowth syndrome (OMIM:615879, 1/13)
- WDR19 (WD repeat domain 19): cranioectodermal dysplasia 4 (OMIM:614378, 1/2)
- RAB23 (RAB23, member RAS oncogene family): RAB23-related Carpenter syndrome (OMIM:201000)
- DPF2 (double PHD fingers 2): Coffin-Siris syndrome 7 (OMIM:618027, 2/8)
- TBC1D24 (TBC1 domain family member 24): DOORS syndrome (ORPHA:79500, occasional)
- FGFR2 (fibroblast growth factor receptor 2): Crouzon syndrome (OMIM:123500); Apert syndrome (OMIM:101200, 1/2)
- TCF12 (transcription factor 12): TCF12-related craniosynostosis (OMIM:615314, 4/72)
- FBXO11 (F-box protein 11): intellectual developmental disorder with dysmorphic facies and behavioral abnormalities (OMIM:618089, 1/20)
- KRAS (KRas proto-oncogene, GTPase): Noonan syndrome 3 (OMIM:609942, 2/7)
- PTH1R (parathyroid hormone 1 receptor): metaphyseal chondrodysplasia, Jansen type (OMIM:156400, 6/6)
- CDC45 (cell division cycle 45): Meier-Gorlin syndrome 7 (OMIM:617063, 2/15)
- RECQL4 (RecQ like helicase 4): Baller-Gerold syndrome (OMIM:218600)
- GLIS3 (GLIS family zinc finger 3): neonatal diabetes mellitus with congenital hypothyroidism (OMIM:610199, occasional)
- RNU12 (RNA, U12 small nuclear): craniosynostosis-anal anomalies-porokeratosis syndrome (OMIM:603116, 2/5)
- ATP6V1B2 (ATPase H+ transporting V1 subunit B2): DOORS syndrome (ORPHA:79500, occasional)
- SON (SON DNA and RNA binding protein): ZTTK syndrome (ORPHA:500150, occasional)
- DPH2 (diphthamide biosynthesis 2): Craniofacial dysplasia-short stature-ectodermal anomalies-intellectual disability syndrome (ORPHA:459061, occasional)
- HNRNPK (heterogeneous nuclear ribonucleoprotein K): Au-Kline syndrome (OMIM:616580, 1/2); Neurodevelopmental disorder-craniofacial dysmorphism-cardiac defect-skeletal anomalies syndrome due to 9q21.3 microdeletion (ORPHA:352665, occasional); Neurodevelopmental disorder-craniofacial dysmorphism-cardiac defect-skeletal anomalies syndrome due to a point mutation (ORPHA:453504, occasional)
- TWIST1 (twist family bHLH transcription factor 1): TWIST1-related craniosynostosis (OMIM:123100, 1/2)

Phenotype: Sagittal craniosynostosis
A kind of craniosynostosis affecting the sagittal suture.
Identifier: HP:0004442
Synonyms: Craniosynostosis, sagittal; Craniosynostosis, sagittal suture; Early closure of midline skull joint; Midline skull joint closes early; Sagittal suture synostosis
Parent terms: is a Craniosynostosis
